Benign essential tremor syndrome
Homo sapiens, Enrichr library Rare Diseases GeneRIF ARCHS4 Predictions

Set type: genes associated with a disease
Resource: https://www.ncbi.nlm.nih.gov/gene/about-generif

Genes (200):
SYT1, ADGRB2, NDRG4, CAMK2B, LGI3, MAP1A, TMEM59L, CA11, ATP1A3, KCNJ10, MAPK8IP1, PACSIN1, PNMA8B, LYNX1, RBFOX1, ATP2B3, SCN2A, MAPK8IP3, GABBR1, SLC6A17, SPTBN4, THRA, NCS1, SCAMP5, GDI1,
BRSK1, CLSTN3, ADAM11, APBB1, CADM3, ASPNAT, WBP2, KCNJ4, FAM168A, SLC6A7, CAMK2N1, FBXL16, MAPRE3, KIF1B, KCNQ2, PHF24, TOLLIP, DNM1, RIMS3, VSNL1, TMOD2, SLC17A7, ABAT, MEGF8, DLG4,
DYNLL2, SNAP91, TMEM151B, MTURN, PPP2R2C, CAMK2A, KCNS1, NRXN2, PI4KA, YWHAG, SLC1A2, BCL2L2, PREPL, ADORA1, GPRC5B, PPFIA4, ARHGEF25, KCNT1, SEPTIN4, GABRD, DIRAS2, PDZD4, ATP1A2, JPH3, AGAP2,
STX1B, SYNGR1, PAQR6, HPCAL4, TP53INP2, DLGAP1, RAB6B, GAS7, FAM163B, CHD5, UNC13A, KCNC1, MBP, SPTAN1, NFASC, MAPK8IP2, TOM1L2, RAP1GAP, PRKAR1B, PAFAH1B1, NCDN, TEF, SLC6A1, CNTNAP1, DNAJC6,
SLC12A5, ACAP3, PEX5L, KCNA2, GNAO1, HCN2, FAM131B, SYN2, RPH3A, NDRG2, AK5, SEPTIN5, ATP6V0A1, NGEF, PCDHGC5, DNAJB2, OLFM1, NPTXR, SV2B, KIAA0513, PPP3R1, YWHAH, SCN1B, VAMP2, CALM1,
SNPH, ATP9A, CHN1, NDFIP1, AGAP3, CTIF, BSN, AQP4, CPNE6, NACC2, APBA1, KIF3C, IDS, MAOB, HPCA, SLC25A18, SORT1, ATP2B2, SLC25A23, RAPGEF4, CLIP2, SCN4B, PLEKHB1, RP5-1187M17.10, CPLX2,
IQSEC1, PSD, SULT4A1, GABRG2, ARNT2, ATP1B2, PIP5K1C, DOCK3, GABARAPL1, TPPP, TUBB4A, KCNC3, CEND1, SYT11, FAIM2, ALDH4A1, CALM3, KCNJ9, SYP, GRIN1, LMTK3, RUNDC3A, DIRAS1, CADM4, CAMKK2,
PLEKHM2, SYN1, RAB3A, PHYHIP, CLIP3, SNAP25, B3GAT1, NAPB, EPB41L1, CADM2, STXBP1, SLC22A17, KIF5A, SNCB, MTSS2, MAP4, DTNA, KIF1A, CAMTA2, APLP1, ABR, ABCA2, SLC8A2, ANK2, CPLX1
